Disease: Infectious Encephalitis
Species: Homo sapiens
Database: Rat Genome Database disease ontology annotations
Description: Brain inflammation caused by an infectious agent..
Identifier: DOID:9003824
Synonyms: Encephalitis Infection; Encephalitis Infections
Parent terms: is a Central Nervous System Infections; is a encephalitis
Child terms with annotated genes: viral encephalitis (61)
Evidence codes: IAGP association of genotype and phenotype

Genes annotated directly (6):
- COL4A1 (collagen type IV alpha 1 chain): IAGP from ClinVar PMID:23225343
- DOCK8 (dedicator of cytokinesis 8): IAGP from ClinVar PMID:25741868
- FLNA (filamin A): IAGP from ClinVar PMID:16299064
- PALB2 (partner and localizer of BRCA2): IAGP from ClinVar PMID:17200668
- SH2D1A (SH2 domain containing 1A): IAGP from ClinVar
- SLC13A3 (solute carrier family 13 member 3): IAGP from ClinVar PMID:17576681

Further genes annotated to more specific terms (60):
- ACE (angiotensin I converting enzyme)
- ADRB2 (adrenoceptor beta 2)
- APOE (apolipoprotein E)
- APP (amyloid beta precursor protein)
- AQP4 (aquaporin 4)
- BACE1 (beta-secretase 1)
- BECN1 (beclin 1)
- CALCA (calcitonin related polypeptide alpha)
- CALCR (calcitonin receptor)
- CAMK2N1 (calcium/calmodulin dependent protein kinase II inhibitor 1)
- CCR1 (C-C motif chemokine receptor 1)
- CCR2 (C-C motif chemokine receptor 2)
- CCR5 (C-C motif chemokine receptor 5)
- CD274 (CD274 molecule)
- CD40 (CD40 molecule)
- CD40LG (CD40 ligand)
- CD68 (CD68 molecule)
- CDK5 (cyclin dependent kinase 5)
- CX3CR1 (C-X3-C motif chemokine receptor 1)
- CXCL8 (C-X-C motif chemokine ligand 8)
- E2F1 (E2F transcription factor 1)
- GDNF (glial cell derived neurotrophic factor)
- IDO1 (indoleamine 2,3-dioxygenase 1)
- IFIH1 (interferon induced with helicase C domain 1)
- IFNL1 (interferon lambda 1)
- IL33 (interleukin 33)
- IL33R (interleukin 33 receptor)
- IRF3 (interferon regulatory factor 3)
- IRF5 (interferon regulatory factor 5)
- KIR3DS1 (killer cell immunoglobulin like receptor, three Ig domains and short cytoplasmic tail 1)
- LCN2 (lipocalin 2)
- LTA (lymphotoxin alpha)
- MAVS (mitochondrial antiviral signaling protein)
- MFN1 (mitofusin 1)
- MMP2 (matrix metallopeptidase 2)
- MMP9 (matrix metallopeptidase 9)
- NEFL (neurofilament light chain)
- OLIG2 (oligodendrocyte transcription factor 2)
- OPRM1 (opioid receptor mu 1)
- PDCD1 (programmed cell death 1)
- RFC1 (replication factor C subunit 1)
- RIGI (RNA sensor RIG-I)
- RIPK3 (receptor interacting serine/threonine kinase 3)
- RNASEL (ribonuclease L)
- S100B (S100 calcium binding protein B)
- SNORA31 (small nucleolar RNA, H/ACA box 31)
- STAT4 (signal transducer and activator of transcription 4)
- STING1 (stimulator of interferon response cGAMP interactor 1)
- TBK1 (TANK binding kinase 1)
- TCF20 (transcription factor 20)
- TICAM1 (TIR domain containing adaptor molecule 1)
- TLR2 (toll like receptor 2)
- TLR3 (toll like receptor 3)
- TLR4 (toll like receptor 4)
- TLR9 (toll like receptor 9)
- TRAF3 (TNF receptor associated factor 3)
- TREM2 (triggering receptor expressed on myeloid cells 2)
- TYROBP (transmembrane immune signaling adaptor TYROBP)
- UNC93B1 (unc-93B1 regulator of TLR signaling)
- VWF (von Willebrand factor)
